Organism: Mus musculus
Source: Alliance of Genome Resources disease annotations
Evidence codes: IEA electronic annotation; TAS traceable author statement

Associated genes (1):
- Cerkl (ceramide kinase-like): implicated via orthology, IEA based on CERKL (Hsa) | implicated, TAS PMID:32658961

Disease: retinitis pigmentosa 26
A retinitis pigmentosa that has material basis in mutation in the CERKL gene on chromosome 2q31.
Identifier: DOID:0110368
Synonyms: CERKL-RELATED DISORDER; CERKL-RELATED DISORDERS; RETINITIS PIGMENTOSA TYPE 26; RP26
Parent terms: is a autosomal recessive disease; is a retinitis pigmentosa
